# positive regulation of mitotic spindle elongation

Organism: Nakaseomyces glabratus CBS 138
Source: Gene Ontology annotations
Aspect: biological process
Evidence codes: IEA electronic annotation

Any process that activates or increases the frequency, rate or extent of mitotic spindle elongation.

Genes annotated directly (2):
- CAGL0I09064g: acts upstream of or within, IEA
- CAGL0G03047g: acts upstream of or within, IEA

Identifier: GO:1902846
Synonyms: positive regulation of spindle elongation during mitosis; up regulation of mitotic spindle elongation; up regulation of spindle elongation during mitosis; up-regulation of mitotic spindle elongation; up-regulation of spindle elongation during mitosis; upregulation of mitotic spindle elongation
Parent terms: is a regulation of mitotic spindle elongation; is a positive regulation of mitotic sister chromatid segregation
Regulates: positively regulates mitotic spindle elongation
